# organ induction

Organism: Rattus norvegicus
Source: Gene Ontology annotations
Aspect: biological process
Evidence codes: IDA direct assay; IEA electronic annotation; ISO sequence orthology

The interaction of two or more cells or tissues that causes them to change their fates and specify the development of an organ.

Genes annotated directly (4):
- Hoxa11 (homeobox A11): acts upstream of or within, ISO | involved in, IEA
- Hoxc11 (homeobox C11): acts upstream of or within, ISO | involved in, IEA
- Fgf10 (fibroblast growth factor 10): acts upstream of or within, IDA PMID:10964474; ISO
- Hoxd11 (homeobox D11): acts upstream of or within, ISO | involved in, IEA

Genes annotated directly: acts upstream of or within, ISO (11):
Spry1, Fgf1, Fgfr4, Six1, Gdnf, Bmp4, Fgfr1, Fgf2, Frs2, Fgf8, Fgf3

Further genes annotated to more specific terms (12):
Gata5, Robo2, Wnt2b, Wnt2, Ar, Dkk1, Asz1, Robo1, Ctnnb1, Bmp2, Pou5f1, Mesp1

Identifier: GO:0001759
Synonyms: induction of an organ
Parent terms: is a regulation of animal organ formation; is a developmental induction; is a positive regulation of animal organ morphogenesis
Regulates: positively regulates specification of animal organ identity
Child terms with annotated genes: heart induction (8); lung induction (4); prostate induction (1)
